ketone body biosynthetic process
Bos taurus, Gene Ontology annotations

The chemical reactions and pathways resulting in the formation of ketone bodies, any one of the three substances: acetoacetate, D-3-hydroxybutyrate (beta-hydroxybutyrate) or acetone. Biosynthesis involves the formation of hydroxymethylglutaryl-CoA, which is cleaved to acetate and acetyl-CoA.

Identifier: GO:0046951
Synonyms: ketogenesis; ketone body anabolism; ketone body biosynthesis; ketone body formation; ketone body synthesis
Parent terms: is a small molecule biosynthetic process; is a fatty acid derivative biosynthetic process
Aspect: biological process
Evidence codes: IBA biological aspect of ancestor; IEA electronic annotation; ISS sequence or structural similarity

Genes annotated directly (3):
- HMGCL (3-hydroxy-3-methylglutaryl-CoA lyase): involved in, ISS; IBA; IEA
- HMGCLL1 (3-hydroxy-3-methylglutaryl-CoA lyase like 1): involved in, IBA; IEA
- HMGCS2 (3-hydroxy-3-methylglutaryl-CoA synthase 2): involved in, IEA
